GW811761X
Homo sapiens, DSigDB

Evidence: kinase inhibitor profiling, GSK panel

Targets (1):
- CLK2 (CDC like kinase 2): 5.72% of control activity at 1uM
